Organism: Homo sapiens
Source: Human Phenotype Ontology gene annotations

Genes with this phenotype in their diseases (18):
- ACTC1 (actin alpha cardiac muscle 1): Atrial septal defect, ostium secundum type (ORPHA:99103, occasional)
- BRAF (B-Raf proto-oncogene, serine/threonine kinase): Noonan syndrome with multiple lentigines (ORPHA:500, very frequent)
- CITED2 (Cbp/p300 interacting transactivator with ED-rich tail 2): Atrial septal defect, ostium secundum type (ORPHA:99103, occasional)
- DMPK (DM1 protein kinase): Congenital-onset Steinert myotonic dystrophy (ORPHA:589821, frequent)
- GATA4 (GATA binding protein 4): Atrial septal defect, ostium secundum type (ORPHA:99103, occasional)
- GATA6 (GATA binding protein 6): Atrial septal defect, ostium secundum type (ORPHA:99103, occasional)
- GLA (galactosidase alpha): Fabry disease (ORPHA:324, frequent)
- GPC3 (glypican 3): Simpson-Golabi-Behmel syndrome (ORPHA:373, frequent)
- GPC4 (glypican 4): Simpson-Golabi-Behmel syndrome (ORPHA:373, frequent)
- MYH6 (myosin heavy chain 6): Atrial septal defect, ostium secundum type (ORPHA:99103, occasional)
- NKX2-5 (NK2 homeobox 5): Hereditary progressive cardiac conduction defect (ORPHA:871, frequent); Atrial septal defect, ostium secundum type (ORPHA:99103, occasional); Atrial septal defect-atrioventricular conduction defects syndrome (ORPHA:1479, very frequent)
- PTPN11 (protein tyrosine phosphatase non-receptor type 11): LEOPARD syndrome 1 (OMIM:151100); Noonan syndrome with multiple lentigines (ORPHA:500, very frequent)
- RAF1 (Raf-1 proto-oncogene, serine/threonine kinase): Noonan syndrome with multiple lentigines (ORPHA:500, very frequent)
- SCN1B (sodium voltage-gated channel beta subunit 1): Hereditary progressive cardiac conduction defect (ORPHA:871, frequent); Brugada syndrome 5 (OMIM:612838)
- SCN5A (sodium voltage-gated channel alpha subunit 5): Hereditary progressive cardiac conduction defect (ORPHA:871, frequent)
- TBX20 (T-box transcription factor 20): Atrial septal defect, ostium secundum type (ORPHA:99103, occasional)
- TLL1 (tolloid like 1): Atrial septal defect, ostium secundum type (ORPHA:99103, occasional)
- TRPM4 (transient receptor potential cation channel subfamily M member 4): Hereditary progressive cardiac conduction defect (ORPHA:871, frequent)

Further genes annotated to more specific terms (63):
KCNJ8, PLEC, PRKAG2, DYSF, PSEN2, RNASEH1, MYOZ2, EXOSC5, PSEN1, GYG1, GNAI2, TNNC1, MYL2, LMOD2, NRAP, PPP1CB, MYBPC3, SEMA3A, JUP, SLMAP, DUX4, PIGU, RANGRF, AKAP9, KCNE3,
HCN4, CACNA1C, FRG1, CACNB2, MT-CYB, CTNNA3, TNNI3K, SCN2B, DUX4L1, LEMD2, FLNC, ABCC9, KCNK3, SCN3B, KCNE5, LDB3, SCN10A, GPD1L, SOX17, CDH2, MYH7, DSG2, TNNT2, EMD, BANF1,
LMNA, POLG2, SCNN1A, DNMT3B, NPPA, CACNA2D1, ATP6V1E1, FHL1, POMT2, KCND3, SMCHD1, PKP2, CNBP

Phenotype: Bundle branch block
Block of conduction of electrical impulses along the Bundle of His or along one of its bundle branches.
Identifier: HP:0011710
Synonyms: Bundle-branch block
Parent terms: is a Heart block
Child terms with annotated genes: Complete right bundle branch block (58); Left bundle branch block (20); Trifascicular block (22); Incomplete right bundle branch block (2)
